synaptic membrane
Homo sapiens, miEAA, miRPathDB GO Cellular component mature

microRNAs (13):
hsa-miR-1343-5p, hsa-miR-487b-3p, hsa-miR-6817-3p, hsa-miR-6825-5p, hsa-miR-663b, hsa-miR-214-3p, hsa-miR-6873-3p, hsa-miR-6763-5p, hsa-miR-574-5p, hsa-miR-939-5p, hsa-miR-6867-5p, hsa-miR-3150a-3p, hsa-miR-7110-3p
